myeloid leukemia
Caenorhabditis elegans, Alliance of Genome Resources disease annotations

A leukemia that is located in myeloid tissue.

Identifier: DOID:8692
Synonyms: Granulocytic Leukemia; granulocytic leukemias; leukaemia myelogenous; Myelocytic Leukemia; Myelocytic Leukemias; Myelogenous Leukemia
Parent terms: is a leukemia
Child terms with annotated genes: juvenile myelomonocytic leukemia (7); atypical chronic myeloid leukemia, BCR-ABL1 negative (1); chronic myelomonocytic leukemia (3); monocytic leukemia (1); chronic myeloid leukemia (72); myeloid sarcoma (2); acute myeloid leukemia (148)
Evidence codes: IEA electronic annotation

Associated genes (24):
- gst-41 (glutathione transferase): implicated via orthology, IEA based on GSTP1 (Hsa)
- gst-1 (Glutathione S-transferase P): implicated via orthology, IEA based on GSTP1 (Hsa)
- F56A4.3 (GST N-terminal domain-containing protein): implicated via orthology, IEA based on GSTP1 (Hsa)
- cec-1 (Chromo domain-containing protein cec-1): implicated via orthology, IEA based on CBX7 (Hsa)
- gst-10 (Glutathione S-transferase P 10;glutathione transferase): implicated via orthology, IEA based on GSTM1 (Hsa); IEA based on GSTP1 (Hsa)
- egl-15 (Myoblast growth factor receptor egl-15;receptor protein-tyrosine kinase): implicated via orthology, IEA based on FGFR1 (Hsa)
- ugt-42 (glucuronosyltransferase): implicated via orthology, IEA based on UGT1A1 (Hsa)
- ugt-61 (UDP-glucuronosyltransferase): implicated via orthology, IEA based on UGT1A1 (Hsa)
- Y45G12C.3 (GST N-terminal domain-containing protein): implicated via orthology, IEA based on GSTP1 (Hsa)
- gst-23 (Glutathione S-transferase): implicated via orthology, IEA based on GSTM1 (Hsa); IEA based on GSTP1 (Hsa)
- ugt-41 (glucuronosyltransferase): implicated via orthology, IEA based on UGT1A1 (Hsa)
- elt-1 (GATA-type domain-containing protein;Transcription factor elt-1): implicated via orthology, IEA based on GATA2 (Hsa)
- rsp-3 (putative splicing factor, arginine/serine-rich 3): marker via orthology, IEA based on SRSF1 (Hsa)
- gst-25 (Glutathione S-transferase): implicated via orthology, IEA based on GSTP1 (Hsa)
- ugt-62 (UDP-glucuronosyltransferase): implicated via orthology, IEA based on UGT1A1 (Hsa)
- ver-1 (Protein ver-1): implicated via orthology, IEA based on PDGFRA (Hsa)
- ugt-37 (glucuronosyltransferase): implicated via orthology, IEA based on UGT1A1 (Hsa)
- ast-1 (Transcription factor ast-1): implicated via orthology, IEA based on ERG (Hsa)
- F56A4.4 (GST N-terminal domain-containing protein): implicated via orthology, IEA based on GSTP1 (Hsa)
- unc-62 (Homeobox protein unc-62): implicated via orthology, IEA based on CUP9 (Sce)
- ugt-52 (glucuronosyltransferase): implicated via orthology, IEA based on UGT1A1 (Hsa)
- ugt-39 (glucuronosyltransferase): implicated via orthology, IEA based on UGT1A1 (Hsa)
- met-1 (Histone-lysine N-methyltransferase): implicated via orthology, IEA based on NSD3 (Hsa)
- ugt-40 (glucuronosyltransferase): implicated via orthology, IEA based on UGT1A1 (Hsa)

Further genes annotated to more specific terms (187):
abl-1 acn-1 acs-13 akt-1 akt-2 apc-2 aph-2 arid-1 bro-1 C28G1.6 C45B11.6 C54D10.10 cbp-1 ced-2 ced-3 ced-9 chil-11 chil-13 chil-15 chil-17 chil-18 chil-2 chil-23 chil-24 chil-8
chp-1 cht-1 cin-4 cki-1 cki-2 crt-1 cya-1 cyd-1 cyp-13A1 cyp-13A10 cyp-13A11 cyp-13A12 cyp-13A2 cyp-13A3 cyp-13A4 cyp-13A5 cyp-13A6 cyp-13A7 cyp-13A8 cyp-13B1 cyp-13B2 cyp-14A2 cyp-14A3 cyp-14A5 cyp-23A1
cyp-25A3 cyp-25A4 cyp-33A1 cyp-33B1 cyp-33C1 cyp-33C11 cyp-33C12 cyp-33C2 cyp-33C3 cyp-33C4 cyp-33C5 cyp-33C6 cyp-33C7 cyp-33C8 cyp-33C9 cyp-33D1 cyp-33D3 cyp-33E1 cyp-33E2 cyp-34A1 cyp-34A10 cyp-34A2 cyp-34A5 cyp-34A6 cyp-34A7
cyp-34A8 cyp-34A9 cyp-35A1 cyp-35A2 cyp-35A3 cyp-35A4 cyp-35A5 cyp-35B1 cyp-35B2 cyp-35B3 cyp-35C1 cyp-35D1 cyp-36A1 dach-1 ercc-1 F43C11.8 F59F5.3 gcp-2.1 gcp-2.2 gmps-1 gpi-1 gpx-3 gsr-1 idh-1 idh-2
jmjd-3.2 let-23 let-60 lin-22 mes-2 mrp-1 mrp-2 mrp-7 mthf-1 mtrr-1 ncam-1 nhl-2 nob-1 npp-10 npp-14 pag-3 pat-2 pat-3 pgp-1 pgp-12 pgp-14 pgp-2 pgp-3 pgp-4 pgp-5
pgp-6 pgp-7 pgp-8 pgp-9 php-3 prp-8 ptp-2 rcs-1 rnt-1 rsp-1 rsp-4 sahd-1 scav-1 scav-2 scav-3 scav-4 scav-5 scav-6 sem-4 set-28 sex-1 sftb-1 sipa-1 sli-1 sma-4
soc-1 sod-2 sod-3 srp-2 srp-6 srp-7 srp-8 sta-1 swsn-9 T04C9.1 tag-266 top-2 trt-1 tyms-1 ulp-5 unc-11 unc-112 unc-57 usp-4 utx-1 ver-3 ver-4 W01A11.1 wht-1 wht-2
wht-4 wht-5 wht-6 wht-8 xpd-1 zfp-1 zfp-2 ZK1240.1 ZK1240.2 ZK1240.3 ZK1240.9 zyx-1
